Organism: Homo sapiens
Source: Harmonizome dataset HMDB Metabolites of Enzymes
Set type: metabolite
Association: protein-metabolite associations by manual literature curation
Measurement: association by literature curation

Genes (34):
APOA1, MOGAT3, LIPA, MOGAT2, PLB1, APOA4, DGAT2, CES1, PNLIPRP2, MGLL, CPT1B, LIPG, CPT2, MOGAT1, CD36, PNPLA3, DGAT1, LIPE, LIPC, APOC3, PNLIPRP1, APOB, SLC27A1, PNLIP, LPL,
PNPLA4, APOE, LIPF, CPT1A, APOA5, CEL, MTTP, P4HB, CETP

Gene list: TG(14:0/24:1(15Z)/20:4(5Z,8Z,11Z,14Z))
Link: http://www.hmdb.ca/metabolites/HMDB42500
